Organism: Homo sapiens
Source: Enrichr library Virus-Host PPI P-HIPSTer 2020
Set type: human proteins that interact, or are predicted to interact, with a virus or viral protein
Resource: http://phipster.org/

Genes (34):
AMBP, DDX3X, B2M, YWHAE, STAT1, EPPIN, UBC, MAGOH, ELAVL1, SMARCA5, SRC, PAICS, CSNK2A1, YWHAB, RAD23B, SPINT3, VCP, ITGA4, ATM, YWHAG, GRB2, YWHAQ, APP, EIF4A3, STAT3,
BRCA1, FN1, YWHAH, SQSTM1, COL7A1, YWHAZ, EP300, SFN, CTNNB1

Gene set: Dengue virus 1 nonstructural protein NS3 (gene: flavivirus polyprotein)
